Organism: Homo sapiens
Source: miEAA, GO Annotations indirect mature

microRNAs (79):
- hsa-miR-7703
- hsa-miR-1304-3p
- hsa-miR-3940-3p
- hsa-miR-3926
- hsa-miR-6808-5p
- hsa-miR-6512-3p
- hsa-miR-548s
- hsa-miR-6774-5p
- hsa-miR-4460
- hsa-miR-1281
- hsa-miR-4772-3p
- hsa-miR-320b
- hsa-miR-4649-3p
- hsa-miR-3658
- hsa-miR-4725-3p
- hsa-miR-654-5p
- hsa-miR-766-3p
- hsa-miR-5196-5p
- hsa-miR-4421
- hsa-miR-876-5p
- hsa-miR-4727-3p
- hsa-miR-6876-5p
- hsa-miR-1270
- hsa-miR-122b-5p
- hsa-miR-4271
- hsa-miR-6849-5p
- hsa-miR-4722-5p
- hsa-miR-5001-3p
- hsa-miR-5699-3p
- hsa-miR-508-5p
- hsa-miR-4793-3p
- hsa-miR-6893-5p
- hsa-miR-4695-5p
- hsa-miR-940
- hsa-miR-23b-5p
- hsa-miR-3681-5p
- hsa-miR-873-5p
- hsa-miR-3173-3p
- hsa-miR-1286
- hsa-miR-3940-5p
- hsa-miR-541-3p
- hsa-miR-635
- hsa-miR-4779
- hsa-miR-219a-2-3p
- hsa-miR-512-5p
- hsa-miR-6849-3p
- hsa-miR-6891-5p
- hsa-miR-6780b-5p
- hsa-miR-23a-5p
- hsa-miR-4252
- hsa-miR-4683
- hsa-miR-620
- hsa-miR-615-3p
- hsa-miR-4533
- hsa-miR-4747-5p
- hsa-miR-6839-3p
- hsa-miR-183-5p
- hsa-miR-3149
- hsa-miR-877-3p
- hsa-miR-6783-5p
- hsa-miR-765
- hsa-miR-6748-3p
- hsa-miR-744-5p
- hsa-miR-5089-5p
- hsa-miR-3190-5p
- hsa-miR-1827
- hsa-miR-4504
- hsa-miR-4476
- hsa-miR-324-5p
- hsa-miR-4507
- hsa-miR-6721-5p
- hsa-miR-6890-3p
- hsa-miR-3664-3p
- hsa-miR-2682-3p
- hsa-miR-6781-3p
- hsa-miR-510-5p
- hsa-miR-6720-5p
- hsa-miR-484
- hsa-miR-3167

microRNA set: cellular response to bleomycin (GO:1904976)
